# sulfurtransferase activity

Organism: Candida tropicalis MYA-3404
Source: Gene Ontology annotations
Aspect: molecular function
Evidence codes: IEA electronic annotation

Catalysis of the transfer of sulfur atoms from one compound (donor) to another (acceptor).

Genes annotated directly (1):
- CTRG_03709 (tRNA-5-taurinomethyluridine 2-sulfurtransferase): enables, IEA

Further genes annotated to more specific terms (4):
BIO2, CTRG_02096, CTRG_03138, LAB5

Identifier: GO:0016783
Synonyms: sulphurtransferase activity
Parent terms: is a transferase activity, transferring sulphur-containing groups
Child terms with annotated genes: biotin synthase activity (1); thiosulfate-cyanide sulfurtransferase activity (2); lipoate synthase activity (1)
